Organism: Homo sapiens
Source: Enrichr library DSigDB
Set type: genes related to a drug: targets, kinase assay hits, perturbation signatures and literature links
Resource: http://tanlab.ucdenver.edu/DSigDB/DSigDBv1.0/

Genes (13):
- RGS12 (regulator of G protein signaling 12)
- UGT1A1 (UDP glucuronosyltransferase family 1 member A1)
- ESR1 (estrogen receptor 1)
- PPME1 (protein phosphatase methylesterase 1)
- UGT1A10 (UDP glucuronosyltransferase family 1 member A10)
- AHR (aryl hydrocarbon receptor)
- UGT1A9 (UDP glucuronosyltransferase family 1 member A9)
- GNAI1 (G protein subunit alpha i1)
- VDR (vitamin D receptor)
- UGT1A7 (UDP glucuronosyltransferase family 1 member A7)
- UGT1A8 (UDP glucuronosyltransferase family 1 member A8)
- NFE2L2 (NFE2 like bZIP transcription factor 2)
- ALB (albumin)

Gene set: Quinizarin CTD 00001664
